# histone H3K79 methyltransferase activity

Organism: Candida albicans SC5314
Source: Gene Ontology annotations
Aspect: molecular function
Evidence codes: IBA biological aspect of ancestor

Catalysis of the reaction: S-adenosyl-L-methionine + histone H3 L-lysine (position 79) = S-adenosyl-L-homocysteine + histone H3 N6-methyl-L-lysine (position 79). This reaction is the addition of a methyl group to the lysine residue at position 79 of the histone H3 protein.

Genes annotated directly (1):
- DOT1 (histone methyltransferase): enables, IBA

Identifier: GO:0031151
Synonyms: histone H3K79 methylase activity; histone lysine N-methyltransferase activity (H3-K79 specific); histone methylase activity (H3-K79 specific); histone methyltransferase activity (H3-K79 specific); histone-H3K79 methyltransferase activity
Parent terms: is a protein-lysine N-methyltransferase activity; is a histone H3 methyltransferase activity
